# cardiac atrium morphogenesis

Organism: Macaca mulatta
Source: Gene Ontology annotations
Aspect: biological process
Evidence codes: IEA electronic annotation

The process in which the cardiac atrium is generated and organized. A cardiac atrium receives blood from a vein and pumps it to a cardiac ventricle.

Genes annotated directly (3):
- NOTCH1 (notch receptor 1): involved in, IEA
- DLL4 (delta like canonical Notch ligand 4): involved in, IEA
- ENG (endoglin): involved in, IEA

Further genes annotated to more specific terms (17):
- ACVR1 (activin A receptor type 1)
- BMP10 (bone morphogenetic protein 10)
- BMP2 (bone morphogenetic protein 2)
- BMPR2 (bone morphogenetic protein receptor type 2)
- GATA4 (GATA binding protein 4)
- HEY2 (hes related family bHLH transcription factor with YRPW motif 2)
- ISL1 (ISL LIM homeobox 1)
- MESP1 (mesoderm posterior bHLH transcription factor 1)
- NKX2-5 (NK2 homeobox 5)
- NOG (noggin)
- NOTCH2 (notch receptor 2)
- PROX1 (prospero homeobox 1)
- SHOX2 (SHOX homeobox 2)
- SOX4 (SRY-box transcription factor 4)
- TBX20 (T-box transcription factor 20)
- TGFB2 (transforming growth factor beta 2)
- ZFPM1 (zinc finger protein, FOG family member 1)

Identifier: GO:0003209
Parent terms: is a cardiac chamber morphogenesis; part of cardiac atrium development
Child terms with annotated genes: cardiac atrium formation (2); cardiac right atrium morphogenesis (2); atrial cardiac muscle tissue morphogenesis (4); atrial septum morphogenesis (11)
